Organism: Homo sapiens
Source: miEAA, GO Annotations indirect mature

microRNAs (19):
- hsa-miR-1-3p
- hsa-miR-10a-5p
- hsa-miR-124-3p
- hsa-miR-1296-5p
- hsa-miR-133a-3p
- hsa-miR-147a
- hsa-miR-155-5p
- hsa-miR-16-5p
- hsa-miR-186-5p
- hsa-miR-196a-5p
- hsa-miR-4504
- hsa-miR-4797-5p
- hsa-miR-5010-3p
- hsa-miR-542-3p
- hsa-miR-574-5p
- hsa-miR-6818-5p
- hsa-miR-6867-5p
- hsa-miR-92a-3p
- hsa-miR-93-5p

microRNA set: purine nucleobase binding (GO:0002060)
